LHX2 (LIM homeobox 2)
Homo sapiens, ChEA3 tissue library, innate immunity

Content: genes co-expressed with the factor in samples of this tissue

Co-expressed genes (300):
OSR2, RND1, ITPKC, KISS1R, FFAR3, PANX1, IL27, PTX3, TMEM63B, CCL5, SOCS1, CYP7B1, IL10, RHCG, SSTR2, ERFE, NOD1, GPR132, IL1RN, LRRC32, SLAMF1, ACOX3, N4BP2L1, WNT1, TNFSF9,
SLAMF7, SPSB1, ACOD1, PML, RNF19B, SHFL, TRAF1, DHX58, PRPF3, ABTB2, TRIP10, SAXO1, NECTIN2, SLC25A28, IL7, SPATA31E1, ARID5A, APOL2, PGM5, ANGPTL4, IL15RA, ISG20, ICAM1, RIPK1, PDGFRL,
BATF2, DNAAF1, MAMLD1, PHF11, GFPT2, TRAF3IP2, DUSP2, CD40, CLCF1, PPP2R2A, NCOA7, RNF122, PTGIR, OXTR, CGAS, CFAP99, DLL4, BCL3, SLCO3A1, RTP4, MGAM, MASTL, HERC6, C1orf21, STAT4,
IL15, BLACE, MEFV, HIGD2B, DYRK3, STAT5A, RELA, TDRD7, C11orf96, APOL1, EHD1, RIGI, RP11-726G1.1, NIPAL4, PI4K2B, TNFAIP8, ZBTB42, CCDC71L, TICAM1, TMPRSS13, ATP10A, DCP1A, CEBPD, PTPN1, HAS1,
ZNRF1, PRDM8, BLZF1, WBP4, SOCS3, ANO7L1, SMAD7, IFI44, HOXD11, ETV7, HAPLN3, HES4, NOCT, MAML2, EFNA1, GNRH2, GPRC5A, STRIP2, OASL, FOXF1, ADA, SPINDOC, ARL5B, DNAJB6, PTGES3P1,
MMAA, GPR42, ELMO2, NEURL3, ANKLE2, KLF9, TRIM25, THAP2, CDCA4, TSLP, RUNX3, BCL2A1, ADRB2, TMEM217, ETV3L, RP11-210H10__A.1, CDKN2B, UBE2E1, MOV10, NKX3-1, HELZ2, CCL4L2, STX5, CFHR3, EZH2,
PXT1, NFKB2, TNFAIP3, RBM22, CTNNBL1, ANTXR2, MRPS24, GTF2B, CR1L, HLX, BMP2, ZAN, HESX1, RBM7, SMIM3, RP11-12A2.1, C2orf76, TCP10L2, ZC3H12A, DDX60L, TRADD, ATXN7L1, TPBG, GCH1, RDH14,
WT1, DIRC3, CD274, PNPT1, TNIP1, CCNJ, CDKN1A, ZHX2, ZC3HAV1, SSUH2, BIRC2, ACVR1B, TNIP3, ZNF277, SYTL3, TJP2, IFI35, DYNLT1, RIPOR3, ELOVL7, TM4SF4, BMP1, HERC5, TENT2, MX2,
CPEB2, IFIH1, TMEM185B, RHOU, FSD1L, HPN, PRR5, PALS1, HDX, ELK1, TP53INP2, GGN, ZNFX1, PPP1R15B, CYRIA, CASP5, CNP, GTPBP1, ADIRF, MFSD2A, CASP7, RPL6P9, CCDC9, CMPK2, CDC42EP2,
HEATR9, GBP1P1, EXT1, BMP6, WDR86, PARP12, CDC73, FPGS, CTD-3088G3.8, CCL4, ELL, FAM186B, KRTAP21-1, ADPRS, TGM7, GRAMD2B, CA13, SOD2, ATF7IP2, SOCS2, RP5-892F13.2, HIVEP2, RP11-234B24.6, GMEB2, FAM177A1,
IL2RA, SNAI1, SBNO2, MUC1, TSPAN33, RPS6KC1, ZNRF2, DCUN1D3, LIMS2, RGS16, CAPSL, FJX1, GGCT, UBE2Z, USP18, OGFR, SP140L, FUT4, ISG15, RBBP8, SCN1B, MICALL1, FAM43A, VPS9D1, LACTB,
RP11-705C15.2, B4GALT5, STARD5, TNFAIP2, SPATA13, ERO1B, GCNT4, TMEM106A, OR7E101P, SPATA2, TRMT44, CFLAR, ZNF200, BAG1, RP11-465B22.3, LCP2, CDK9, GBP2, CHMP4B, SAV1, CDC42EP4, MYO10, RBCK1, ATF5, SLC41A2
